Organism: Drosophila melanogaster
Source: FlyEnrichr library GO Biological Process GeneRIF
Set type: genes linked to the term through PubMed papers that mention both

Genes (23):
bs, BRWD3, Akt, hry, yki, Socs36E, B-H1, trr, wdb, lap, emc, Antp, Myc, trx, puc, Ubx, Mer, nmo, wg, alpha-Cat, Mrtf, B-H2, ey

Set: negative regulation of imaginal disc growth (GO:0045571)
